Organism: Homo sapiens
Source: ChEA3 tissue library, muscle
Content: genes co-expressed with the factor in samples of this tissue

Co-expressed genes (300):
IRS4, NKX2-1, RP6-24A23.6, ZIC5, MNX1, BARHL2, SFTA3, RPS2, RP5-862P8.2, ZIC2, DMBX1, CKMT1B, SPDYC, MAP7D2, PDX1, NKX2-8, DLX4, RADX, HOXD13, GSTM3P1, FOXG1, UTF1, GLA, RBM11, PARP1,
FOXC1, CRYGD, CDC7, NKX2-2, FANCD2, EXO1, HMX2, FANCI, SLAIN1, CKMT1A, LARGE2, NUP210, CARMIL3, PRSS30P, RFC5, CALCB, NKX2-4, GLB1L2, H2BW1, SMC1A, GFI1, DHFR, CBY2, ANKRD34B, RP11-819M15.2,
RP11-746P2.3, CSNK1E, BEX5, USP1, PRDM13, FOXRED2, NMU, CD19, BLM, RNF138, CDC25A, MYT1, AP000936.1, HMGN2, MAGEB2, BEND4, NCAPG2, PLAC1, E2F2, NCAPD3, NUP62CL, KLRG2, BCOR, SCML2, CAMKV,
RLN2, TP73, RFC3, CDT1, FANCA, MYBL2, CDC45, RPS4X, SOWAHA, RHBDL3, SCML1, RPL4, ALG6, ERO1B, EN2, HMX1, DTL, PRR14, LBR, MAPK8IP2, NUP205, CDC6, HOXD10, ASF1B, ZIC3,
UPF3B, RNASEH2A, P2RX2, YWHAE, MCM4, PYGL, RAB6D, ZWINT, RFC2, EEF1G, E2F6P4, HAUS6, RRP1B, HOXA5, SEPTIN3, HEY1, AGK, DDX12P, TIMELESS, EME1, CDK2, NUP133, RAD54L, MZT1, GRID2IP,
AC007919.18, PMAIP1, DDX11, HMGN2P31, SLC25A35, RAD51AP1, CASP2, FLT3, RBBP7, ZBTB33, CRYGFP, TICRR, DUSP9, RDM1, MAP7, HMGN2P6, RPL7A, NKRF, SLC27A2, LMX1B, POU3F2, BARX2, GLO1, DARS2, SP9,
RP11-22B23.1, MCM3, SYNGR4, HPRT1, MCM10, MAD2L1, PAX9, RP11-599J14.2, MMD2, ARF1, HOXB9, FAM199X, COCH, BRCA1, ATAD5, NEMP1, PRC1, ERCC6L, SRP9, RUMY4, AURKB, MCM2, EMX1, SPINK2, PRSS16,
ZNF24, PCNA, HDAC1, DONSON, DCLRE1A, TMEM106C, VHL, TCOF1, GINS1, MAGEB18, CHTF18, NCAPH, BORA, RECQL4, AC091654.7, FIGNL1, RHOXF1P3, TROAP, RIBC2, EDARADD, LIG1, SERBP1, PKMYT1, NUSAP1, RNF40,
H1-0, PRELID1P1, FMR1, GTPBP3, PRPS1, RBBP4, POLE, RRM2P3, AD000091.3, RPL36A, HNRNPA1, MIS18A, SMIM45, HOOK1, RP11-889L3.4, NKX1-2, RPRD1A, CDCA5, DIS3, KRT222, POLA2, DLX6, SNX10, XRCC6, GLDC,
ACAD11, POM121L2, DSN1, TUBBP5, RPL39, FOXI3, SASS6, POU4F1, RFC4, HMGN1, MCM7, RPL7L1, CENPU, GRK6, GPR180, ESPL1, FEN1, NUCKS1, SMC4, RP11-446E24.4, SLC35B4, ARHGEF39, YARS1, RPA2, MTFR2,
TRAIP, MDC1, PHGDH, ASNS, PABIR2, PSPC1P2, DACH1, PTGES3, C1orf35, HELLS, IQGAP3, ARHGDIG, HNRNPA2B1, SHISA8, TOMM20, GEMIN4, TTF2, RUMY2, FBXO5, MOSPD1, DEPDC1, FANCG, GPRASP2, LRCH2, FOXM1,
CDK1, CAMSAP3, CCSAP, MRE11, CBS, ZNF503, SNRPB, ZCCHC12, TUBG1, RRM1, TCF19, GPR27, RPL8, RPSA, CNOT6, GDI1, JPT2, CNPY1, ESX1, CCT4, HMGN1P35, RCCD1, RBM26, TUBB4A, CLPSL2

Transcription factor: FOXB1 (forkhead box B1)
